Organism: Homo sapiens
Source: ChEA3, GTEx co-expression library
Content: the 300 genes whose expression follows the factor's most closely across GTEx samples

Co-expressed genes (300):
ABCA4, HOXC11, HOXC-AS3, SNAI2, HOXA10-AS, HOXC-AS2, VASN, HOTAIR, HOXC4, HOXC6, MMP14, CD109, KIRREL1, CLCNKA, PCDHGB4, PCDH18, TWIST1, FRMD6, XPC, XG, AGAP2-AS1, TRAM2, TWIST2, COL6A3, MYOF,
GPX8, DIRC1, SSR4P1, HTR7P1, PAX2, EVC, NOTCH2, SIM1, TBX18, LINC01117, HOXC5, FAP, PCDHGA11, MIR199A2, HTR1B, UTP25, HOXC8, LINC01960, EXT2, PRRX1, GNG12, NT5E, PRR16, PCOLCE, ACVR1,
YY2, LINC01139, VGLL3, GAS6-DT, OLFML3, LINC00619, DSEL, LINC01204, ROR1, TMTC3, CHML, AJUBA, EVA1B, GUSBP5, SNX18, ADAMTS6, GNB4, TPM4, TMEM43, CLEC11A, CTSK, BICC1, DCBLD2, RCN1, ULBP3,
SHOX2, GPR176, DOCK7, ZZZ3, RECK, MSX2, PCDHGA7, IFT52, LINC01787, CHST14, MME, ASCC3, ZNF618, FBXW8, INSYN2B, LNCTAM34A, FAT1, PTPN14, PAPPA, GTF2H1, PRKD1, FBN1, SBF2, ACBD3, CMKLR2,
HOXC10, FKBP10, COL5A2, PROKR1, LINC01465, ULBP1, RHBDD1, LINC01265, EEA1, EIF2AK4, CTHRC1, FN1, CD276, MFAP2, CALU, POGLUT2, GDF5, LINC00517, C12orf75, RASAL2-AS1, PCDHGA10, ARSJ, PDGFC, SLC12A1, DNM3OS,
BRIX1, DYNC2H1, LINC01426, RAI14, FAF2, AXL, FAT4, IGF2BP2, ANGPT1, FZD6, HOXA6, NAALADL2, TIPE3, LINC01111, HOXD8, FKBP7, ACKR4, EDA2R, OR1Q1, HMGA2, REV3L, BCL9L, GPNMB, BCL2L2-PABPN1, RPSAP52,
HOXA9, SLC1A5, LOX, MAML2, DKK1, LINC01159, YIPF5, LINC02454, PCDHGB3, POFUT3, CCBE1, APCDD1L-DT, GOPC, PAX3, SNX7, LRRC8E, PTK7, C8orf48, LYRM4-AS1, TAF1B, DSE, ADAM9, ITPRIPL2, EMX2OS, LINC00519,
SEC31A, VIRMA, TWSG1, PSMD5, WASHC5, LAMC1, OR7E12P, HOXC12, STXBP5, SH3BP4, FKBP9, GOLGA5, EVC2, TAF2, SPART-AS1, CRIM1, COL1A2, ADGRA2, TRAM1, PRRC1, SNAPC1, POLH, MED1, RAB3GAP1, SMAD5,
CDK15, SLC38A2, RUNX2, LINC02172, SLC9D1, RAET1E-AS1, LAMP1, TRAF3IP2, HOXA-AS3, FHL5, LINC00960, PRRX2, CYP7B1, VANGL1, STEAP1B, CITED2, ZNF501, NECTIN3, FOXC2-AS1, MYOSLID, SRP72, FKBP14, ZNHIT6, SLC24A1, TRIM4,
SRY, PGRMC2, TRIP6, WNT5A, TEX41, ADAMTS2, POFUT1, PWP1, FAM87B, RERGL, UBE2Z, ZNF623, TCTN3, LINC01956, EGFR, SCAF8, FCF1, FOXL1, LINC01376, KCNK2, PTGFR, ANXA2, EMC1, EPS8, LUADT1,
WRN, HS3ST3A1, STAG1, HOXC9, FXYD4, ZFP64, SMARCE1, SETMAR, PLAC1, ZNF561-AS1, STEAP1, PDGFRB, ZNF699, PCNX4, SPIN2A, AQP2, LRP12, ANXA5, TRIM35, UMOD, CUL4B, HOXD4, AEBP2, TNPO1, TMEM119,
MYO3B, TCF12, KCP, UTP20, PIAS3, IRX1, UGGT2, PTGES, SEC22A, IFNE, LMNA, LINC00607, RRAGC, KTN1-AS1, EMX2, GPC6, BTBD7, SEPTIN11, AZI2, DNAJC13, YAP1, CDK4, FOXC1, RBM43, SRGAP1

Transcription factor: ALX1 (ALX homeobox 1)
